Gene set: bche
Organism: Homo sapiens
Source: Harmonizome dataset GeneRIF Biological Term Annotations
Set type: biological term
Association: gene-biological term associations from literature-supported statements describing functions of genes
Measurement: association by literature curation
butyrylcholinesterase. Mutant alleles at the BCHE locus are responsible for suxamethonium sensitivity. Homozygous persons sustain prolonged apnea after administration of the muscle relaxant suxamethonium in connection with surgical anesthesia. The activity of pseudocholinesterase in the serum is low and its substrate behavior is atypical. In the absence of the relaxant, the homozygote is at no known disadvantage. [provided by RefSeq, Jul 2008] (NCBI Entrez Gene Database, 590)

Genes (10):
MME, YWHAZ, IAPP, ACHE, EPHB4, APOE, BCHE, CHAT, RAPH1, PAFAH1B2
